Gene list: small protein activating enzyme activity (GO:0008641)
Species: Caenorhabditis elegans
Database: WormEnrichr library GO Molecular Function AutoRIF
Set type: genes linked to the term through PubMed papers that mention both

Genes (13):
- arf-6 (ADP-ribosylation factor 6)
- clh-3 (Chloride channel protein;Chloride channel protein clh-3)
- cyk-4 (Rac GTPase-activating protein 1)
- daf-16 (Forkhead box protein O)
- daf-2 (Insulin-like receptor subunit beta;Protein kinase domain-containing protein;receptor protein-tyrosine kinase)
- gck-3 (Germinal center kinase 3)
- hsp-90 (Heat shock protein 90)
- rab-10 (Ras-related protein Rab-10)
- rga-3 (Rho-GAP domain-containing protein)
- rga-4 (Rho-GAP domain-containing protein)
- rho-1 (Ras-like GTP-binding protein rhoA)
- rme-1 (Dynamin-type G domain-containing protein)
- sdpn-1 (SH3 domain-containing protein)
